Transcription factor: CASZ1 (castor zinc finger 1)
Species: Homo sapiens
Database: ChEA3 tissue library, cervix
Content: genes co-expressed with the factor in samples of this tissue

Co-expressed genes (300):
DTX2P1, GIMAP1-GIMAP5, VWA1, CLDN4, DTX2, XAGE1A, CD5, H3C11, ESAM, PPEF2, IGLV1-36, ZAP70, STAB1, RP11-1094M14.8, IGLV7-43, C1QC, NOTCH3, TRBJ1-6, KRT15, CALB2, SOX21, IGHV3-13, PML, SIGLEC1, PTP4A3,
IGHV3-33, GRAP2, AMN, DUOXA1, IGHG1, IGLC2, H4C13, IGHV3-23, IGHA2, ADAM8, DUOX1, BUB1B-PAK6, IGHV3-15, RP11-120K18.3, IGHV3-49, IGHV1-24, TRAJ29, TNFRSF4, PLXNB3, GAPDHP54, GPR15, IGLV4-69, CRYBG2, PLLP, VANGL2,
PCP4L1, NECTIN4, LLNLF-176F2.1, IGHV2-5, NRSN1, ARHGAP23, FUT3, SPOCK2, ZBTB7C, IGKV2-28, MAP3K6, GPSM3, FCGBP, H4C6, S100A9, IGHV3-63, IGHJ1, TNFRSF18, IGLV2-14, IGHV5-51, NOTCH1, PLEKHG5, CTSD, CCR8, AC233755.2,
IGHV1-18, CERS3, TRBJ1-5, IGHV4-59, PRSS22, LLNLF-173C4.2, UBA7, ZNF185, IGHV4-34, TP73, ZFHX3, GRHL3, OR2I1, IGHV4-55, IGLV1-44, IGLV1-40, IGLV2-23, ARHGAP27, IGHV1-58, TRBV19, IQCF2, IGHV3-72, TRBJ1-4, TOLLIP, SIT1,
IGLV2-11, IGHV4-39, CSF3, STK40, RP11-43D4.2, IGHJ3P, GPR174, PKP1, IGLV3-19, IGHV3-21, FGFR3, SDC1, PPP1R16B, IGHJ3, ST14, IGHV1-3, DSG3, IGHV4-28, IGHA1, IGHV3-7, ADH7, IGHV1-46, IGHJ2P, ARHGEF10L, ARHGAP4,
IGLV5-45, IGSF9, TRBV18, HBA2, IGKV3-15, EPHB3, TMPRSS4, LCN2, ANO9, ABCA13, IGLV3-25, MUC5AC, AKR1E2, C2CD4B, ITPKC, CD3E, NLRC5, SERPINB13, TAP1, SUSD4, COL18A1, IGHV3-20, TGM2, SLC17A9, B4GALNT3,
PKP3, IGHV1-14, TIFAB, ZNF750, HAPLN3, RELB, RAPGEFL1, IGKV1D-39, PIGR, LIMD2, IGLV1-47, KRT16, IGLV3-21, TCF3P1, HBA1, PLEKHG7, IGKV4-1, SOWAHB, PGLYRP3, AL513122.2, RHCG, CX3CL1, KDM4B, DYSF, MYH14,
FAT2, TRAJ19, AC233755.1, TMPRSS11A, PLEKHM1, CD7, HLA-E, TMC8, APLNR, TYMP, TRBV9, HMGN1P36, IGHV3-62, PRKD2, TRBV5-1, RP5-1050K3.3, AC136616.2, C1QA, CD82, IGKV3-20, TGM1, IGHV3-74, CH17-262H11.1, GBP6, SHB,
TTC22, RAPGEF5, ARHGEF1, LPA, KISS1, EEIG1, MYO3A, HCG4P11, EPS8L1, E2F3P1, HS6ST1, BASP1P1, IGLV9-49, HSPG2, CPNE5, LRP10, NIBAN2, TLX2, TRAJ34, SPINT1, IGHV3-6, CEACAM21, RP11-486B10.4, AQP1, SECTM1,
SIX6, ALPK3, IGHV3OR16-8, IGLV2-18, IGLJ3, CIITA, IGHV3-30, RP11-34P13.16, IGHV3-11, IGHV3-53, PADI3, TMEM278, IGLV3-1, TRBJ1-2, TNRC18, CDCA4P2, IGHV3-73, IFFO2, IGLV3-27, LTB, CEP170B, CD6, IGHV3-48, CEACAM5, RP11-294C11.2,
IGHJ4, TRBV20-1, CDC42BPG, ARID1A, PTX3, SDCBP2, KRT31, NECTIN1, TRAJ7, CH17-60O17.5, CDC42EP4, IGLL5, A2ML1, IGKV3D-20, H1-3, ADAMTS2, SLCO2B1, IRX6, CLCA2, RP11-731D1.3, SBNO2, IGHG3, DAB2IP, IGHV3-60, IGHV1-69,
IGLV3-10, PGLYRP4, CAPN11, IGHV1OR16-1, IGKV3-11, IGKV2-24, IGHV3-35, IGLC1, CYP4Z1, HELZ2, NFATC1, ZDHHC18, GRK2, TRBV5-6, PDZK1IP1, GFRA2, FOXN1, FOSL2, H3C12, EBF4, MAPK13, RP11-231N9.1, APOE, IGLVI-70, IGHV1-69-2
